HOXA4 (homeobox A4) (part 2 of 2)
Homo sapiens, GTRD 20.06

Method: at least one ChIP-seq meta-cluster of the factor in the promoter, -1000 to +100 bp from the transcription start site

Bound genes, continued:
KHDC4 KHDRBS1 KHNYN KHSRP KIAA0040 KIAA0319 KIAA0319L KIAA0586 KIAA1143 KIAA1191 KIAA1328 KIAA2013 KIF15 KIF18A KIF21A KIF22 KIF27 KIF2C KIFBP KIFC1 KITLG KLB KLC1 KLF11 KLF13
KLF2-DT KLHDC1 KLHDC10 KLHL20 KLHL27 KLHL42 KLHL5 KMT2C KMT2D KNSTRN KPNB1 KPNB1-DT KRABD5 KRCC1 KRTCAP3 KYAT1 KYAT3 L3HYPDH LAD1 LAMA3 LAMC2 LAMP1 LAMP3 LAMTOR3 LAMTOR4
LAMTOR5 LAMTOR5-AS1 LAP3 LARP1 LARS1 LARS2 LBR LBX2 LDB1 LDHA LDLRAP1 LEF1 LEKR1 LEMD1 LEMD2 LEMD3 LIG1 LIG4 LIMK2 LIN37 LIN52 LIN54 LIN7B LIN7C LINC00113
LINC00240 LINC00466 LINC00513 LINC00570 LINC00863 LINC00869 LINC00881 LINC00941 LINC01275 LINC01315 LINC01342 LINC01347 LINC01635 LINC01833 LINC01843 LINC01962 LINC01970 LINC02168 LINC02614 LINC02739 LINC02747 LINC02762 LINC02777 LINC02901 LINC02980
LINC03052 LINGO1 LINS1 LMBR1 LMCD1 LMF2 LMTK2 LOC100996437 LOC101927344 LOC101927572 LOC101927702 LOC101929566 LOC105274304 LOC105369885 LOC105370947 LOC105371083 LOC105372165 LOC112268270 LOC124900193 LOC124900322 LOC124901355 LOC124901405 LOC124901582 LOC124902769 LOC124902888
LOC124903031 LOC124903956 LOC124904154 LOC124904634 LOC124904917 LOC388282 LOC390332 LOH12CR2 LONP1 LONP2 LONRF1 LPCAT1 LPCAT3 LPCAT4 LRCH3 LRCH4 LRFN2 LRFN4 LRIF1 LRP4-AS1 LRPAP1 LRR1 LRRC14 LRRC23 LRRC37A3
LRRC46 LRRC47 LRRC49 LRRC57 LRRC71 LRRC73 LRRC8A LRRC8E LRRD1 LRWD1 LSM11 LSM2 LSM4 LSM5 LTAP1 LTBP1 LTBP3 LTBP4 LTN1 LTO1 LUC7L2 LYRM7 LZTR1 LZTS2 LZTS3
MACC1 MAD1L1 MAD2L1 MAEA MAF1 MAGI3 MAGOH MAGOHB MALT1 MAN2A2 MANSC1 MAP1LC3B MAP1S MAP2K2 MAP2K7 MAP3K11 MAP3K14 MAP3K5 MAP3K9 MAP3K9-DT MAP4K2 MAP4K4 MAP6D1 MAPK10 MAPK8IP1
MAPKAPK5 MAPKAPK5-AS1 MAPKBP1 MARCHF3 MARCHF5 MARCHF7 MARCHF9 MARF1 MARK4 MATCAP2 MAU2 MAZ MBD1 MBD2 MBD5 MBLAC2 MBOAT7 MBTPS1 MCAM MCAT MCCC1 MCM2 MCM3 MCM4 MCM5
MCM6 MCM8 MCOLN1 MCOLN3 MCRIP1 MCTP2 MCTS1 MDC1 MDH2 MDM2 MDP1 MEAF6 MED11 MED12L MED13 MED19 MED24 MED26 MED30 MEF2A MEF2D MEGF9 MEMO1P4 MEPCE MEST
MET Metazoa_SRP METTL13 METTL14 METTL14-DT METTL15 METTL16 METTL18 METTL21A METTL25B METTL2A METTL5 METTL9 MFN1 MFSD1 MFSD11 MFSD2A MFSD6 MGAT1 MGME1 MGRN1 MGST1 MIB2 MICAL3 MIF4GD
MIGA2 MIIP MIMS1 MIR1225 MIR1302-3 MIR2113HG MIR320A MIR3659HG MIR3663 MIR375 MIR3912 MIR3913-1 MIR4258 MIR4453HG MIR4470 MIR4479 MIR4512 MIR4754 MIR4757 MIR4999 MIR5091 MIR548AW MIR5695 MIR6089 MIR638
MIR7155 MIR8059 MIRLET7I MIRLET7IHG MIS12 MISO1 MITD1 MIX23 MKS1 MLF2 MLH1 MLKL MLST8 MLXIP MMAB MMACHC MMS22L MMUT MNAT1 MND1 MOB4 MON1B MORC2 MORF4L1 MOSPD3
MPDU1 MPDU1-AS1 MPHOSPH9 MPI MPLKIP MPND MPP1 MPP2 MPV17L MPV17L2 MRM3 MROH8 MRPL10 MRPL13 MRPL16 MRPL21 MRPL24 MRPL27 MRPL28 MRPL3 MRPL30 MRPL33 MRPL34 MRPL39 MRPL4
MRPL46 MRPL49 MRPL51 MRPL57 MRPS11 MRPS14 MRPS15 MRPS23 MRPS24 MRPS28 MRPS31 MRPS33 MRRF MRTFA MRTO4 MSH5 MSH5-SAPCD1 MSL1 MSL2 MSL3P1 MST1 MSTO1 MT2A MTA1 MTAP
MTBP MTCH1 MTERF1 MTERF4 MTF2 MTFR2 MTIF2 MTLN MTMR14 MTO1 MTOR MTPAP MTRFR MUTYH MVD MVK MVP MXD3 MXI1 MXRA7 MYBBP1A MYBPC1 MYCBP MYCBP2-AS1 MYDGF
MYG1 MYH10 MYL12A MYLIP MYO15B MYO1E MYO5B MYO5C N4BP1 NAA16 NAA60 NABP2 NACA NADK2 NAE1 NAGK NAPRT NARS1 NASP NAV1 NAV2 NBEAL2 NBPF1 NBPF11 NBPF25P
NBR2 NCAPD2 NCAPD3 NCAPG NCAPG2 NCAPH2 NCBP1 NCDN NCEH1 NCKAP5L NCKIPSD NCOA2 NCSTN NDE1 NDFIP2 NDFIP2-AS1 NDRG1 NDST1 NDUFA10 NDUFA2 NDUFA6-DT NDUFAF1 NDUFAF6 NDUFAF7 NDUFAF8
NDUFB1 NDUFB3 NDUFB8 NDUFC2 NDUFC2-KCTD14 NDUFS2 NDUFS3 NDUFV1 NDUFV1-DT NEAT1 NEBL NECAB3 NECAP1 NECAP2 NECTIN1 NECTIN3 NEK4 NEK8 NELFA NELFCD NELFE NEMF NEMP1 NEMP2 NEMP2-DT
NET1 NEU3 NEURL1B NF2 NFATC2IP NFATC4 NFIC NFIX NFKB2 NFKBIA NFKBIZ NFX1 NFYC NHS NIBAN2 NIPA1 NIPA2 NIPAL1 NKAPD1 NKILA NKIRAS1 NKTR NLE1 NLK NLRP14
NME7 NMRAL1 NMT1 NOC4L NOL12 NOL3 NOL4L NOL6 NOL7 NOLC1 NOP10 NOP14 NOP2 NOP58 NOX4 NPAS1 NPAT NPC1 NPDC1 NPHP4 NPM1 NPRL2 NPTXR NR0B2 NR1H2
NR1H3 NR2F1 NR2F2 NREP NRF1 NRP2 NRSN2 NRSN2-AS1 NRXN3 NSA2 NSD2 NSDHL NSFL1C NSL1 NT5C3A NTMT1 NUB1 NUBP2 NUBPL NUCB1 NUDT5 NUP155 NUP188 NUP42 NUP93-DT
NUP98 NUTF2 NUTM1 NUTM2A-AS1 NUTM2B-AS1 NWD1 NXF1 NXT1 NYAP1 OASL OAZ2 OCEL1 OCIAD1 ODAD1 ODAD4 ODR4 OGDH OGFOD3 OLMALINC OPN3 ORAI2 ORC2 ORC4 ORMDL1 ORMDL2
OSBP2 OSBPL1A OSBPL8 OSCP1 OSGEPL1 OSGEPL1-AS1 OSR2 OTUB2 OTUD1 OTUD7A OTULIN OTULIN-DT OVOS2P OXSR1 P2RX4 PAAF1 PABPN1 PACRG PAFAH1B1 PAIP2 PALLD PANK2 PANK3 PAQR4 PAQR5-DT
PARAIL PARG PARK7 PARL PARP12 PARP3 PARP6 PATL2 PATZ1 PAWR PAX5 PAX9 PBX1 PBX4 PCBP1-AS1 PCBP2 PCBP4 PCCB PCDHB14 PCGF1 PCID2 PCLAF PCM1 PCMTD1 PCNP
PCNT PCNX3 PDAP1 PDCD2L PDCD7 PDCL3 PDE4A PDE4D PDGFA PDGFRB PDK3 PDLIM5 PDP2 PDS5A PDSS2 PEAK1 PEBP4 PELI1 PELI2 PELO-AS1 PER1 PER2 PET100 PEX1 PEX13
PEX16 PEX3 PFDN5 PFN1 PFN4 PGAM1 PGAM5 PGAP2 PGD PGK1 PGM3 PGM5P2 PGP PGRMC2 PHAX PHC1 PHC2 PHF1 PHF11 PHF12 PHF14 PHF20 PHF23 PHF3 PHGR1
PHKB PHLPP1 PHLPP2 PHOSPHO1 PIAS3 PIAS4 PIBF1 PIDD1 PIEZO1 PIGG PIGK PIGO PIGO-AS1 PIGT PIH1D1 PIH1D2 PIK3C3 PIK3IP1 PIN1 PIN1-DT PINX1 PIP4K2B PIP4P1 PIPOX PISD
PITPNA PITX1 PITX3 PJVK PKD1 PKD1-AS1 PKMYT1 PKNOX1 PKP2 PKP4 PLA2G4C PLA2G4E-AS1 PLAU PLBD1 PLCB2 PLCXD1 PLD3 PLEC PLEK2 PLEKHA8 PLEKHF2 PLEKHH2 PLEKHM3 PLEKHO2 PLK3
PLK4 PLPBP PLPP1 PLXNB3 PMAIP1 PMEPA1 PMF1 PMF1-BGLAP PMPCB PMS1 PMS2 PMS2P3 PNO1 PNPLA3 PNPLA6 PNPLA8 PNPO PNPT1 PNRC2 POF1B POFUT2 POGLUT3 POLA1 POLB POLD1
POLD2 POLE POLE4 POLK POLR1C POLR1H POLR1HASP POLR2D POLR2E POLR2G POLR2J4 POLR2K POLR2L POLR2M POLR3D POLR3G POLR3K POM121 POMT1 PON2 PON3 POP5 POR POU2F1 POU3F1
POU6F1 PPA2 PPAN PPAN-P2RY11 PPARD PPFIA3 PPIB PPIE PPIH PPIL1 PPM1A PPM1H PPM1N PPP1CC PPP1R11 PPP1R12A PPP1R12C PPP1R26 PPP1R3D PPP1R3E PPP1R9A PPP2CB PPP2R1A PPP2R5A PPP2R5C
PPP3R1 PPP6R1 PPT1 PRAG1 PRC1-AS1 PRCC PRDM1 PRDM4 PRDX2 PRDX3 PRDX5 PRELID1 PRICKLE1 PRIM1 PRKAB1 PRKACA PRKCA PRKCE PRKCI PRKDC PRKG1-AS1 PRKN PRKRA PRKRIP1 PRMT1
PROCA1 PRPF39-DT PRPF40B PRPF8 PRPS2 PRPSAP2 PRR11 PRR13 PRR4 PRR7 PRRT1B PRRT2 PRRT4 PRSS16 PRSS56 PSAT1 PSENEN PSIP1 PSMA3-AS1 PSMB2 PSMB9 PSMD1 PSMD12 PSMD14 PSMD14-DT
PSMD3 PSMD4 PSMD6 PSMD7 PSMD7-DT PSMD8 PSME3 PSMG4 PSPH PSTK PTDSS2 PTGFRN PTK2B PTP4A2 PTPN11 PTPN12 PTPN13 PTPN18 PTPN4 PTPRA PTPRE PTPRZ1 PTRH1 PUF60 PURB
PUS1 PUS10 PUSL1 PWP1 PWWP2A PWWP3A PXMP2 PYCR3 QRSL1 QTRT2 R3HCC1 R3HDM2 R3HDM2-DT RAB11A RAB11B RAB11B-AS1 RAB11FIP4 RAB12 RAB14 RAB18 RAB1A RAB25 RAB26 RAB28 RAB29
RAB2B RAB37 RAB3GAP1 RAB3IL1 RAB43 RAB4B RAB6A RABEP1 RABGGTA RABL3 RAD1 RAD17 RAD50 RAD51 RAD51-AS1 RAD51AP1 RAD54L RAD9B RAF1 RAG1 RAI14 RALGAPA2 RALGAPB RALGDS RAN
RANBP1 RANBP2 RANBP3 RANBP3-DT RAPGEF3 RAPGEF6 RAPGEFL1 RASAL2 RASAL2-AS1 RASGRP2 RASL11A RASSF1 RASSF1-AS1 RASSF4 RASSF6 RB1 RB1-DT RBBP4 RBBP5 RBBP9 RBFA RBFOX2 RBIS RBL1 RBM18
RBM19 RBM27 RBM27-POU4F3 RBM42 RBM48 RBM6 RBM7 RBMXL1 RBSN RCAN1 RCL1 RCN2 RDH10-AS1 RECQL REEP3 REPS1 REV1 REXO1 REXO2 REXO4 REXO5 RFC1 RFC2 RFC4 RFT1
RFWD3 RFX1 RFX2 RFX3 RGMB RGMB-AS1 RGS20 RGS6 RGS9 RHBDD1 RHBDF1 RHEB RHEBL1 RHOBTB2 RHOBTB3 RHOF RHPN2 RIBC1 RIC8A RILPL2 RING1 RIOX1 RITA1 RLF RMC1
RMDN1 RMI2 RN7SK RN7SKP114 RN7SKP134 RN7SL346P RN7SL472P RN7SL521P RN7SL525P RN7SL736P RNF123 RNF130 RNF139 RNF139-DT RNF157-AS1 RNF166 RNF19B RNF207 RNF216 RNF220 RNF34 RNF4 RNF8 RNFT2 RNMT
RNU1-8P RNU11 RNU2-2 RNU2-37P RNU2-63P RNU4ATAC18P RNU5B-1 RNU5D-1 RNU5E-1 RNU6-1236P RNU6-2 RNU6-316P RNVU1-2 RNVU1-22 RNVU1-3 RNVU1-31 RNVU1-4 RNY3 ROBO3 ROGDI RORA RPA2 RPA3 RPAP3 RPF2
RPGR RPGRIP1L RPL13P5 RPL14 RPL15 RPL18A RPL22 RPL24 RPL31 RPL34 RPL34-DT RPL37A RPL37A-DT RPL41 RPL5 RPL6 RPL7L1P8 RPLP2 RPN2 RPP14 RPRD1A RPRD1B RPRD2 RPS13 RPS15A
RPS20 RPS20P28 RPS27 RPS27A RPS27L RPS29 RPS3 RPS4X RPS4XP16 RPS5 RPS6KA1 RPS6KA3 RPS6KA5 RPS6KL1 RPSAP31 RRAGA RRAGC-DT RRAGD RRN3P1 RRP12 RRP15 RRP1B RRP9 RSBN1L RSPH3
RSPH4A RSRC1 RTEL1 RTEL1-TNFRSF6B RTF2 RTN2 RTN4 RTN4IP1 RTTN RUMY1 RUSC2 RUVBL1 RUVBL1-AS1 RWDD1 RWDD2A RXYLT1 RYK S100PBP SAAL1 SAC3D1 SACK1D SACK1G SACM1L SAE1 SAMD11
SAMD13 SAMM50 SAP30L SAP30L-AS1 SAR1B SARNP SATB2 SAV1 SAXO1 SCAF1 SCAF8 SCAI SCAMP2 SCAMP4 SCAND1 SCARB2 SCEL SCFD1 SCFD2 SCLT1 SCN5A SCNN1A SCNN1G SCOC SCP2
SCRIB SCYL1 SDAD1P1 SDCBP2 SDHAF1 SDHAF2 SDHAF3 SDHAP3 SEC11A SEC13 SEC14L1 SEC1P SEC22C SEC23A SEC23A-AS1 SEC23B SEC31A SEC61B SEC61G SEC61G-DT SECISBP2 SECISBP2L SEH1L SEL1L3 SELENOH
SELENOK SEMA6A SEPTIN10 SEPTIN2 SEPTIN5 SEPTIN9 SERF2 SERPINB8 SERPINE2 SESN3 SETD1A SETD6 SETD9 SF3A1 SF3B5 SFN SFPQ SFR1 SFSWAP SGF29 SGK3 SGO1 SGO2 SGPP1 SGSM3
SH2B1 SH2D3C SH3BP2 SH3GLB1 SH3YL1 SHARPIN SHC1 SHC4 SHISA5 SHKBP1 SHMT1 SHQ1 SIN3A SIN3B SINHCAF SIPA1L3 SIRT4 SIRT6 SIVA1 SKA2 SKA3 SKAP1 SKIC2 SLBP SLC12A2
SLC12A2-DT SLC12A9 SLC16A1 SLC16A13 SLC17A5 SLC19A1 SLC1A3 SLC1A5 SLC20A2 SLC22A4 SLC25A12 SLC25A16 SLC25A26 SLC25A33 SLC25A37 SLC25A4 SLC25A42 SLC25A45 SLC25A51 SLC25A6 SLC27A5 SLC28A2-AS1 SLC2A1 SLC2A1-DT SLC30A5
SLC33A1 SLC35A4 SLC35B1 SLC35B3 SLC35B4 SLC35D2 SLC35F2 SLC35F5 SLC35H1 SLC36A4 SLC37A4 SLC38A4-AS1 SLC39A10 SLC39A7 SLC44A2 SLC4A7 SLC50A1 SLC52A2 SLC52A3 SLC60A1 SLC61A1 SLC67A2 SLC7A6 SLC9A1 SLC9A4
SLC9D1 SLCO3A1 SMAD3 SMAD5 SMAD7 SMAP1 SMARCA4 SMARCAD1 SMARCAD1-DT SMARCE1 SMC1A SMCO4 SMG1P1 SMG6 SMIM10L2B SMIM29 SMIM30 SMIM31 SMIM7 SMNDC1 SMTN SMU1 SMURF1 SNAI3-AS1 SNAP23
SNAP25-AS1 SNAP47 SNAPC2 SNAPC5 SNAPIN SNED1 SNHG15 SNHG17 SNHG33 SNORA48 SNORA9 SNORD118 SNORD12C SNORD13 SNORD15A SNORD54 SNRNP200 SNRNP25 SNRNP70 SNRPA SNRPB2 SNRPE SNU13 SNX11 SNX15
SNX18 SNX19 SNX30 SNX30-DT SNX33 SNX5 SOCS5 SOD1 SOD2 SORBS1 SORL1 SORT1 SOS1 SOWAHC SOX13 SOX2-OT SP1 SP3 SP6 SP8 SPA17 SPAG1 SPAG16 SPAG4 SPAG7
SPATA1 SPATA4 SPATA41 SPATA6L SPATS2 SPC24 SPC25 SPCS1 SPEN SPHK1 SPINK2 SPOUT1 SPRING1 SPRTN SPRYD3 SPRYD4 SPRYD7 SPSB3 SPTBN4 SPTLC2 SPTY2D1 SQLE SQLE-DT SRCAP SRCIN1
SRD5A3 SREBF1 SREBF2 SREK1 SREK1IP1 SRGAP2 SRGAP3 SRI SRP54 SRP68 SRPK2 SRRM3 SRRM5 SRSF11 SRSF2 SRSF6 SRSF7 SRXN1 SS18 SSC4D SSR2 SSTR5 SSTR5-AS1 ST3GAL2 ST3GAL4
ST3GAL5 ST7-OT4 STAP2 STARD10 STARD3NL STARD9 STAT1 STAT4-AS1 STAT6 STAU2 STEAP2 STEAP2-AS1 STIL STIP1 STK11 STK17A STK4 STK4-DT STMN1 STMN3 STMP1 STOML2 STUB1 STUB1-DT STX16
STX16-NPEPL1 STX18 STX18-AS1 STX19 STX3 STXBP1 STYK1 STYX STYXL1 SUB1 SUDS3 SUGCT SUGP1 SUGT1P4-STRA6LP SUGT1P4-STRA6LP-CCDC180 SULT1A1 SULT2B1 SUMF2 SUMO1 SUN2 SUPT20H SURF1 SURF2 SURF6 SUV39H1
SVOP SWSAP1 SYAP1 SYCE2 SYCP2 SYK SYMPK SYN1 SYNGR4 SYNRG SYT12 SYT7 SYT8 SYVN1 SZT2 TAB1 TACC3 TADA1 TADA2B TAF10 TAF13 TAF15 TAF1B TAF1C TAF3
TAF8 TAF9 TAMM41 TANC1 TANGO2 TANK TAOK3 TAP1 TARDBP TARS1 TARS2 TATDN2 TATDN3 TBC1D13 TBC1D17 TBC1D19 TBC1D22A TBC1D22B TBC1D23 TBC1D31 TBC1D32 TBC1D4 TBCD TBK1 TBX3
TCF12 TCF19 TCF25 TCFL5 TCHP TCP11L1 TCTN3 TDG TDRD7 TECR TEDC1 TEF TENT2 TEPSIN TERF2 TESMIN TEX2 TEX38 TFAP4 TGFB1I1 TGFBRAP1 THAP10 THAP11 THAP12 THAP5
THAP9 THAP9-AS1 THEM4 THOC1 THOC3 THOC5 THOC6 THRAP3 THUMPD2 TIA1 TICAM1 TIGD4 TIMM22 TIMM23B TIMM29 TIMM50 TIMM9 TJAP1 TK1 TLCD1 TLCD2 TLDC2 TLE4 TLE6 TLL2
TM2D3 TM9SF4 TMBIM6 TMC1 TMC4 TMC7 TMCC1 TMCO6 TMED1 TMEM106C TMEM121 TMEM131 TMEM135 TMEM138 TMEM143 TMEM160 TMEM161B TMEM161B-DT TMEM165 TMEM167B TMEM170A TMEM175 TMEM18 TMEM18-DT TMEM181
TMEM182 TMEM191C TMEM200B TMEM217 TMEM218 TMEM232 TMEM242 TMEM248 TMEM250 TMEM258 TMEM259 TMEM30A-DT TMEM35B TMEM38A TMEM44 TMEM45A TMEM63C TMEM65 TMEM67 TMEM70 TMEM82 TMEM94 TMEM97 TMOD1 TMPOP2
TMPRSS4 TMT1B TMTC4 TMUB2 TMX2 TMX2-CTNND1 TNFAIP8 TNFSF12 TNK2 TNKS2 TNKS2-DT TNNT2 TNPO3 TNRC6B TNRC6C-AS1 TNS2 TOB1 TOB2 TOE1 TOLLIP TOM1L2 TOMM20L TOMM40L TOP1MT TOP2B
TOP3B TOR1A TOR1AIP1 TOR1B TOR2A TOX4 TP53BP1 TP53I3 TP53TG1 TP73 TPGS2 TPI1 TPI1P2 TPK1 TPP1 TPR TPRA1 TPT1 TRA2B TRABD2B TRAF2 TRAF3IP2 TRAF4 TRAF6 TRAFD1
TRAM2 TRAM2-AS1 TRAP1 TRAPPC1 TRAPPC14 TRDMT1 TRIM28 TRIM36 TRIM38 TRIM4 TRIM59 TRIP10 TRIP4 TRIT1 TRMO TRMT1 TRMT10C TRMT112 TRMT2A TRMT6 TRMT61B TRMT9B TRNAU1AP TRNP1 TRPM7
TRUB2 TSC1 TSC22D4 TSEN2 TSEN34 TSEN54 TSFM TSG101 TSHR TSKU TSKU-AS1 TSLIG1 TSLIG3C TSN TSPAN3 TSPAN33 TSPAN4 TSPAN5 TSPEAR-AS1 TSPYL2 TSSC4 TSTD2 TTBK2 TTC14 TTC14-DT
TTC16 TTC19 TTC22 TTC23 TTC23L-AS1 TTC39A TTC4 TTI1 TTI2 TTLL1 TTLL4 TTYH3 TUBB TUBB2B TUBGCP3 TUBGCP6 TUFM TULP3 TUT1 TVP23B TXLNA TXNDC12 TXNDC15 TXNL4A TYMS
U2AF1L4 U2AF2 UBA5 UBAP1 UBAP2 UBAP2L UBE2B UBE2D3 UBE2F UBE2F-SCLY UBE2I UBE2M UBE2O UBE2R2 UBE2V1 UBE2V1P4 UBE2V2 UBE2W UBE2Z UBE3C UBE3D UBE4A UBE4B UBIAD1 UBL4A
UBR4 UBR7 UBXN1 UBXN2A UBXN4 UBXN6 UGDH UGDH-AS1 UGGT1 UGP2 UHRF1 UIMC1 ULBP3 ULK3 UMAD1 UNC119B UNC93B1 UNG UNKL UNKL-AS1 UPF3A UQCC1 UQCC4 UQCC6 UQCR11
UQCRC1 UQCRQ URGCP UROS USE1 USO1 USP14 USP19 USP20 USP22 USP24 USP27X USP27X-DT USP28 USP3-AS1 USP30 USP31 USP35 USP37 USP42 USP54 USP8 UTP15 UTP23 UTP25
UTP3 UTP4 VAC14 VAMP1 VAMP3 VARS2 VCPKMT VDAC2 VEZF1 VEZT VILL VKORC1 VOPP1 VPS11 VPS13D VPS16 VPS26B VPS29 VPS33A VPS37A VPS37B VPS37C VPS37D VPS39 VPS4A
VPS4B VPS72 VPS9D1 VRK1 VTI1B VTRNA1-2 WARS1 WASF2 WASHC2C WASHC2FP WASHC4 WBP1 WBP2 WDCP WDR18 WDR25 WDR35 WDR35-DT WDR37 WDR38 WDR41 WDR43 WDR45B WDR48 WDR53
WDR55 WDR5B WDR5B-DT WDR6 WDR70 WDR74 WDR76 WDTC1 WEE1 WHR1 WIPI1 WIPI2 WIZ WNT5B WSB2 WWC1 WWP1 XAB2 XPC XPOT XPOTP1 XRCC3 XTBD1 XYLB YAP1
YARS1 YBX2 YEATS4 YIPF2 YIPF3 YIPF5 YIPF7 YKT6 YPEL5 YTHDC1 YWHAB YWHAQ YWHAZ Y_RNA Z82244.2 Z95114.4 Z98752.4 ZBED8 ZBTB14 ZBTB22 ZBTB3 ZBTB34 ZBTB35 ZBTB4 ZBTB5
ZC2HC1C ZC3H6 ZCCHC2 ZCCHC7 ZCCHC8 ZCWPW1 ZDHHC17 ZDHHC21 ZDHHC24 ZDHHC3 ZDHHC7 ZEB1 ZEB1-AS1 ZFAND4 ZFAS1 ZFHX3 ZFP1 ZFP36L1 ZFP69B ZFP90 ZFPL1 ZFR2 ZFYVE1 ZFYVE19 ZFYVE21
ZMAT3 ZMYM6 ZMYND15 ZMYND19 ZNF107 ZNF138 ZNF148 ZNF16 ZNF169 ZNF174 ZNF181 ZNF189 ZNF195 ZNF2 ZNF205 ZNF212 ZNF213-AS1 ZNF214 ZNF224 ZNF248 ZNF250 ZNF263 ZNF273 ZNF276 ZNF277
ZNF280D ZNF282 ZNF292 ZNF3 ZNF302 ZNF346 ZNF354B ZNF367 ZNF391 ZNF398 ZNF410 ZNF423 ZNF425 ZNF426 ZNF426-DT ZNF443 ZNF445 ZNF45 ZNF490 ZNF502 ZNF514 ZNF526 ZNF552 ZNF554 ZNF555
ZNF561 ZNF561-AS1 ZNF564 ZNF57 ZNF576 ZNF584 ZNF585B ZNF586 ZNF589 ZNF593 ZNF598 ZNF614 ZNF628 ZNF644 ZNF674 ZNF674-AS1 ZNF680 ZNF687 ZNF689 ZNF695 ZNF699 ZNF704 ZNF713 ZNF714 ZNF721
ZNF749 ZNF76 ZNF77 ZNF780B ZNF785 ZNF786 ZNF81 ZNF843 ZNF892 ZNF92 ZNFX1 ZNHIT3 ZNRF1 ZRANB3 ZSCAN20 ZSCAN32 ZSWIM1 ZSWIM3 ZSWIM7 ZSWIM8 ZSWIM9 ZWINT ZZEF1
